# SPIC

Organism: Homo sapiens
Source: miEAA, miRTarBase mature

microRNAs (30):
hsa-miR-1238-3p hsa-miR-382-5p hsa-miR-6778-3p hsa-miR-6747-3p hsa-miR-6881-3p hsa-miR-590-3p hsa-miR-4722-3p hsa-miR-561-3p hsa-miR-150-5p hsa-miR-562 hsa-miR-6814-5p hsa-miR-3613-3p hsa-miR-5186 hsa-miR-877-3p hsa-miR-4279 hsa-miR-6780a-3p hsa-miR-5590-3p hsa-miR-495-5p hsa-miR-4668-5p hsa-miR-6885-3p hsa-miR-548at-5p hsa-miR-498-5p hsa-miR-1976 hsa-miR-4775 hsa-miR-670-3p
hsa-miR-5697 hsa-miR-7111-3p hsa-miR-335-5p hsa-miR-142-5p hsa-miR-6727-3p
